# interleukin-4 receptor activity

Organism: Canis lupus familiaris
Source: Gene Ontology annotations
Aspect: molecular function
Evidence codes: IBA biological aspect of ancestor; IEA electronic annotation

Combining with interleukin-4 and transmitting the signal from one side of the membrane to the other to initiate a change in cell activity.

Genes annotated directly (1):
- IL4R (interleukin 4 receptor): enables, IBA; IEA

Identifier: GO:0004913
Synonyms: IL-4 receptor activity; IL-4R
Parent terms: is a cytokine receptor activity
